Disease: Orofaciodigital Syndrome XXI
Species: Rattus norvegicus
Database: Rat Genome Database disease ontology annotations
Description: An X-linked recessive disorder characterized by oral, facial, and digital anomalies, in association with hypoplasia or aplasia of the pituitary gland and resulting hormone deficiencies, caused by mutation in the ZRSR2 gene on chromosome Xp22.
Identifier: DOID:9009248
Synonyms: OFD21
Parent terms: is a orofaciodigital syndrome
Evidence codes: ISO sequence orthology

Genes annotated directly (1):
- Zrsr2 (zinc finger (CCCH type), RNA binding motif and serine/arginine rich 2): ISO from OMIM; ISO from ClinVar PMID:25679214
